respiratory growth: decreased (glycerol)
Candida albicans SC5314, Candida Genome Database phenotype annotations

Parent terms: is a respiratory growth: decreased

Genes whose perturbation gives this phenotype (3):
- NDU1: null, homozygous diploid, classical genetics PMID:33720927
- SUV3 (ATP-dependent RNA helicase): null, homozygous diploid, classical genetics PMID:34229573
- MSU1 (Msu1p): null, homozygous diploid, classical genetics PMID:34229573
